Organism: Homo sapiens
Source: KEA3, STRING.bind library
Content: physical partners from STRING

Interacting proteins (45):
LRIT1, DLG5, GRB2, MAP2K1, CBLC, SHC4, CD4, TRAP1, MAP2K2, WASL, GRAPL, CRK, BIRC6, A1BG-AS1, GRAP2, CRKL, PLCG1, GRAP, LNX1, PLCG2, CBLB, MAGI3, LRIT3, HSP90AB1, PTPRQ,
IGDCC3, SHC3, VAV3, WAS, SHC1, EGFR, PATJ, MAP2K5, GRID2IP, HSP90AA1, VAV1, SHC2, VAV2, BRAF, PDZD2, CASK, SGK3, CBL, INPPL1, FN1

Kinase: SRMS (src-related kinase lacking C-terminal regulatory tyrosine and N-terminal myristylation sites)
